phosphatidylinositol biosynthetic process
Homo sapiens, Gene Ontology annotations

The chemical reactions and pathways resulting in the formation of phosphatidylinositol, any glycophospholipid in which the sn-glycerol 3-phosphate residue is esterified to the 1-hydroxyl group of 1D-myo-inositol.

Identifier: GO:0006661
Synonyms: phosphatidylinositol anabolism; phosphatidylinositol biosynthesis; phosphatidylinositol formation; phosphatidylinositol synthesis; phosphoinositide biosynthesis; phosphoinositide biosynthetic process
Parent terms: is a glycerophospholipid biosynthetic process; is a phosphatidylinositol metabolic process
Aspect: biological process
Evidence codes: IBA biological aspect of ancestor; IDA direct assay; IEA electronic annotation; IMP mutant phenotype; TAS traceable author statement

Genes annotated directly (11):
- CDIPT (CDP-diacylglycerol--inositol 3-phosphatidyltransferase): involved in, IDA PMID:8110188; IDA PMID:9407135; IBA; IEA
- CDS1 (CDP-diacylglycerol synthase 1): involved in, IDA PMID:9407135
- DGKE (diacylglycerol kinase epsilon): involved in, IEA
- IMPA1 (inositol monophosphatase 1): involved in, IMP PMID:1377913; IBA
- MBOAT7 (membrane bound acylglycerophosphatidylinositol O-acyltransferase MBOAT7): involved in, IMP PMID:18094042; IBA
- PI4K2A (phosphatidylinositol 4-kinase type 2 alpha): involved in, IDA PMID:11279162; TAS
- PI4KA (phosphatidylinositol 4-kinase alpha): involved in, TAS PMID:7961848; TAS
- PI4KB (phosphatidylinositol 4-kinase beta): involved in, TAS PMID:9020160; TAS
- PIK3C2A (phosphatidylinositol-4-phosphate 3-kinase catalytic subunit type 2 alpha): involved in, TAS PMID:9337861
- PLCG2 (phospholipase C gamma 2): involved in, IDA PMID:11606584; IDA PMID:12181444
- VAC14 (VAC14 component of PIKFYVE complex): involved in, IEA; IBA

Genes annotated directly: involved in, TAS; IEA (17):
- MTMR1 (myotubularin related protein 1)
- INPPL1 (inositol polyphosphate phosphatase like 1)
- SACM1L (SAC1 like phosphatidylinositide phosphatase)
- MTMR7 (myotubularin related protein 7)
- FIG4 (FIG4 phosphoinositide 5-phosphatase)
- MTMR2 (myotubularin related protein 2)
- SYNJ2 (synaptojanin 2)
- PLEKHA3 (pleckstrin homology domain containing A3)
- SYNJ1 (synaptojanin 1)
- PITPNM1 (phosphatidylinositol transfer protein membrane associated 1)
- PITPNM2 (phosphatidylinositol transfer protein membrane associated 2)
- INPP5D (inositol polyphosphate-5-phosphatase D)
- INPP5F (inositol polyphosphate-5-phosphatase F)
- MTMR3 (myotubularin related protein 3)
- PLEKHA8 (pleckstrin homology domain containing A8)
- MTMR4 (myotubularin related protein 4)
- MTM1 (myotubularin 1)

Genes annotated directly: involved in, TAS (23):
BMX INPP4A INPP4B INPP5E INPP5J INPP5K MTMR12 MTMR14 MTMR6 MTMR9 OCRL PI4K2B PIKFYVE PIP5K1A PIP5K1B PIP5K1C PITPNM3 PLEKHA1 PLEKHA4 PTEN RUFY1 SBF1 TPTE2
